Relations of Homo sapiens SCGB2A1 in curated interaction databases, through Pathway Commons

SCGB2A1 interacts with AEBP2 (IntAct/BioGRID) [PMID 27705803]; ARSK (BioGRID) [PMID 33961781]; ATP11C (BioGRID) [PMID 33961781]; B4GALT6 (BioGRID) [PMID 33961781]; BACE1 (BioGRID) [PMID 33961781]; BCHE (BioGRID) [PMID 33961781]; CANX (BioGRID) [PMID 33961781]; CBX1 (IntAct/BioGRID) [PMID 27705803]; CBX3 (IntAct/BioGRID) [PMID 27705803]; CBX5 (IntAct/BioGRID) [PMID 27705803]; CCDC148 (IntAct/BioGRID) [PMID 26186194, 28514442, 33961781]; CCDC158 (IntAct/BioGRID) [PMID 26186194, 28514442, 33961781]; CDC6 (BioGRID) [PMID 33961781]; CERCAM (BioGRID) [PMID 33961781]; CHST10 (BioGRID) [PMID 33961781]; COL14A1 (BioGRID) [PMID 33961781]; COL6A1 (BioGRID) [PMID 33961781]; DAAM2 (IntAct/BioGRID) [PMID 28514442, 33961781]; DDX31 (IntAct/BioGRID) [PMID 28514442, 33961781]; DDX3X (BioGRID) [PMID 34445801]; DHRS12 (BioGRID) [PMID 33961781]; DHX30 (BioGRID) [PMID 33961781]; DLX6 (BioGRID) [PMID 33961781]; DNAJB8 (IntAct/BioGRID) [PMID 26186194, 28514442, 33961781]; ECEL1 (BioGRID) [PMID 33961781].
SCGB2A1 interacts with EMC4 (BioGRID) [PMID 33961781]; EOGT (BioGRID) [PMID 33961781]; EPHB4 (BioGRID) [PMID 33961781]; EXT1 (BioGRID) [PMID 33961781]; EXTL3 (BioGRID) [PMID 33961781]; FKBP14 (BioGRID) [PMID 33961781]; GALNT6 (BioGRID) [PMID 33961781]; GCNT1 (BioGRID) [PMID 33961781]; GJB5 (BioGRID) [PMID 33961781]; GLB1L (BioGRID) [PMID 33961781]; GLP1R (BioGRID) [PMID 26272612]; GOLGA8A (BioGRID) [PMID 33961781]; GPC4 (BioGRID) [PMID 33961781]; HBM (IntAct/BioGRID) [PMID 28514442, 33961781]; HLA-DPA1 (BioGRID) [PMID 33961781]; HPSE (BioGRID) [PMID 33961781]; IL17RA (BioGRID) [PMID 33961781]; ITLN2 (BioGRID) [PMID 33961781]; KLK10 (BioGRID) [PMID 33961781]; LAMA3 (BioGRID) [PMID 33961781]; LARGE1 (BioGRID) [PMID 33961781]; LARGE2 (BioGRID) [PMID 33961781]; LMF2 (BioGRID) [PMID 33961781]; LRRC8E (BioGRID) [PMID 33961781]; MAN2A1 (BioGRID) [PMID 33961781].
SCGB2A1 interacts with MGAT5 (BioGRID) [PMID 33961781]; MINPP1 (BioGRID) [PMID 33961781]; MOGS (BioGRID) [PMID 33961781]; NAGLU (BioGRID) [PMID 33961781]; NDC1 (BioGRID) [PMID 33961781]; NDST1 (BioGRID) [PMID 33961781]; NDST2 (BioGRID) [PMID 33961781]; NRAS (BioGRID) [PMID 33961781]; NXPE3 (BioGRID) [PMID 33961781]; OR13C3 (BioGRID) [PMID 33961781]; PCCB (BioGRID) [PMID 33961781]; PCYOX1 (BioGRID) [PMID 33961781]; PCYOX1L (BioGRID) [PMID 33961781]; PDGFC (BioGRID) [PMID 33961781]; PIK3CA (IntAct/BioGRID) [PMID 34591612]; PLA2G15 (BioGRID) [PMID 33961781]; PLTP (BioGRID) [PMID 33961781]; PLXNA3 (BioGRID) [PMID 33961781]; PLXNB2 (BioGRID) [PMID 33961781]; PMEPA1 (BioGRID) [PMID 33961781]; POGLUT1 (BioGRID) [PMID 33961781]; PPCS (BioGRID) [PMID 33961781]; PRAF2 (BioGRID) [PMID 33961781]; PRKX (BioGRID) [PMID 33961781]; PTRH2 (BioGRID) [PMID 33961781].
SCGB2A1 interacts with RANBP9 (BioGRID) [PMID 35833506]; RASL11B (BioGRID) [PMID 33961781]; RDH13 (BioGRID) [PMID 33961781]; RNGTT (BioGRID) [PMID 27432908]; SCCPDH (BioGRID) [PMID 33961781]; SCGB1D1 (HPRD) [PMID 9720917]; SELENON (BioGRID) [PMID 33961781]; SFXN4 (BioGRID) [PMID 33961781]; SLC25A10 (BioGRID) [PMID 26186194, 33961781]; SLC27A2 (BioGRID) [PMID 33961781]; SLC2A6 (IntAct/BioGRID) [PMID 28514442, 33961781]; SNX27 (IntAct/BioGRID) [PMID 28514442, 33961781]; ST3GAL4 (BioGRID) [PMID 33961781]; SUSD3 (IntAct/BioGRID) [PMID 26186194, 28514442, 33961781]; SUV39H1 (IntAct/BioGRID) [PMID 27705803]; TENM3 (BioGRID) [PMID 33961781]; TMEM176B (BioGRID) [PMID 33961781]; TMEM248 (BioGRID) [PMID 33961781]; TOR3A (BioGRID) [PMID 33961781]; TPST2 (BioGRID) [PMID 33961781]; TSGA13 (IntAct/BioGRID) [PMID 26186194, 28514442, 33961781]; WDFY3 (BioGRID) [PMID 33961781]; WDR54 (BioGRID) [PMID 33961781]; WWOX (BioGRID) [PMID 24550385]; ZDHHC19 (BioGRID) [PMID 33961781].
SCGB2A1 interacts with ZNF462 (IntAct/BioGRID) [PMID 27705803].